microRNA set: positive regulation of interleukin-16 production (GO:0032739)
Species: Homo sapiens
Database: miEAA, GO Annotations indirect mature

microRNAs (3):
hsa-miR-155-3p, hsa-miR-16-1-3p, hsa-miR-335-5p
